Organism: Homo sapiens
Source: Enrichr library Virus-Host PPI P-HIPSTer 2020
Set type: human proteins that interact, or are predicted to interact, with a virus or viral protein
Resource: http://phipster.org/

Genes (18):
- ELAVL1 (ELAV like RNA binding protein 1)
- UBB (ubiquitin B)
- ESR1 (estrogen receptor 1)
- APP (amyloid beta precursor protein)
- ARHGEF4 (Rho guanine nucleotide exchange factor 4)
- B2M (beta-2-microglobulin)
- SUMO1 (small ubiquitin like modifier 1)
- CD8A (CD8 subunit alpha)
- ISG15 (ISG15 ubiquitin like modifier)
- STAT1 (signal transducer and activator of transcription 1)
- UBD (ubiquitin like modifier D)
- SRC (SRC proto-oncogene, non-receptor tyrosine kinase)
- BAG3 (BAG cochaperone 3)
- MLH1 (mutL homolog 1)
- STAT3 (signal transducer and activator of transcription 3)
- GRB2 (growth factor receptor bound protein 2)
- FN1 (fibronectin 1)
- KIR3DS1 (killer cell immunoglobulin like receptor, three Ig domains and short cytoplasmic tail 1)

Set: Middle East respiratory syndrome-related coronavirus nsp9 protein (gene: orf1ab)
